# prostaglandin transmembrane transporter activity

Organism: Gallus gallus
Source: Gene Ontology annotations
Aspect: molecular function
Evidence codes: IBA biological aspect of ancestor; IEA electronic annotation

Enables the transfer of prostaglandins from one side of a membrane to the other. A prostaglandin is any of a group of biologically active metabolites which contain a cyclopentane ring due to the formation of a bond between two carbons of a fatty acid. They have a wide range of biological activities.

Genes annotated directly (1):
- SLCO2A1 (solute carrier organic anion transporter family member 2A1): enables, IBA; IEA

Genes annotated directly: enables, IEA (4):
- SLC22A7 (solute carrier family 22 member 7)
- SLCO4A1 (solute carrier organic anion transporter family member 4A1)
- SLCO3A1 (solute carrier organic anion transporter family member 3A1)
- SLCO2B1 (solute carrier organic anion transporter family member 2B1)

Identifier: GO:0015132
Parent terms: is a icosanoid transmembrane transporter activity
